Nicotinamide adenine dinucleotide coenzyme Q reductase deficiency
Homo sapiens, Enrichr library DisGeNET

Set type: genes associated with a disease
Resource: https://www.disgenet.org

Genes (44):
NDUFAF4, NDUFAF6, TRS-AGA2-3, RARS2, LAMC2, HSPB3, POLG, SOD2, NDUFA11, NDUFAF1, NDUFS2, NUBPL, NDUFS6, AAAS, MT-TE, NDUFAF2, NDUFS3, TXNRD1, GAS1, HIF1A, NDUFA1, APP, NDUFA10, NDUFB9, NDUFS8,
NDUFB6, PDSS1, NDUFAF3, MT-ND5, ADI1, FOXRED1, NDUFS7, ELAC2, MT-ND3, NDUFS1, NDUFV2, CSF2, ACAD9, HSD17B6, THEMIS, NDUFS4, SLC25A27, NDUFA12, NDUFV1
